Disease: twin-to-twin transfusion syndrome
Species: Rattus norvegicus
Database: Rat Genome Database disease ontology annotations
Description: A neonatal anemia that is characterized by an increased number of arteriovenous anastomoses deep in the placenta. These capillary connections occur in the cotyledon portion of the placenta. Unidirectional flow can occur in these arteriovenous anastomoses and result in shunting of blood towards one twin and away from the other when the arteriovenous anastomoses are unbalanced.
Identifier: DOID:13576
Synonyms: fetal blood loss from fetal hemorrhage into co-twin; fetal hemorrhage into co-twin; fetal transfusion syndrome; fetofetal transfusion; Fetofetal Transfusions; Fetofetal Transfusion Syndrome
Parent terms: is a neonatal anemia
Evidence codes: ISO sequence orthology

Genes annotated directly (2):
- Alb (albumin): ISO PMID:23208016
- Zfp292 (zinc finger protein 292): ISO from ClinVar
